Organism: Homo sapiens
Source: Harmonizome dataset DisGeNET Gene-Disease Associations
Set type: disease
Association: gene-disease associations curated from genetic association studies
Measurement: genetic association by data aggregation from genome-wide association and other genetic association studies

Genes (180):
ABCB1, ACADM, ACHE, ACTB, ADGRV1, AKT1, ANO3, AP3M2, APOE, APP, ARID1A, ARX, ASXL2, ATP1A2, ATP1A3, AUH, AVP, BAX, BDNF, C3, CA11, CA3, CA7, CACNA1A, CACNA1H,
CACNB4, CALB2, CAPNS2, CASK, CASP12, CD46, CDKL5, CHAT, CHD2, CHPF, CHRNA4, CILK1, CLCN2, CLCN6, CNR1, CPA6, CPLX1, CRH, CSF2, CSNK1G2, CXCL10, CXCL8, DNMT1, DNMT3A, DPP4,
DPT, DYRK1A, EFHC1, EHMT1, EMP1, ENOSF1, ERLIN2, EZH2, FGF13, FGF2, GABBR1, GABRA1, GABRA5, GABRB3, GABRD, GABRG2, GCG, GKN1, GLP1R, GLS, GNAO1, GOT1, GOT2, GPT2, GRIN1,
GRIN2A, GRIN2B, GRM1, HCN1, HCN2, HEMGN, HMGB1, HRC, HS6ST2, IFI44L, IFNA1, IFNB1, IFNG, IL10, IL1A, IL1B, IL1R1, IL1RN, IL4, IL6, IL6R, IMPA2, JRK, KCNA1, KCNQ2,
KCNQ3, KCTD7, LAMC2, LGI1, MARCHF1, MBD5, MBOAT7, MECP2, MEF2C, MEFV, MMP9, MRC1, MT-CO2, NEUROD2, NFYC, NLRP3, NPY, P2RX1, P2RX2, P2RX3, P2RX4, P2RX5, P2RX6, P2RX7, P2RY1,
P2RY2, PAK1, PCDH19, PHIP, PIGH, PIGP, PIGQ, PNKP, POGZ, PREX2, PRKCD, PRRT2, PTGER3, PTGS2, PTK2B, RECQL4, RIT1, RPS6KA3, RSRC1, SCN1A, SCN1B, SCN2A, SCN8A, SCN9A, SETD5,
SEZ6, SIK1, SLC12A5, SLC17A7, SLC25A22, SLC2A1, SLC30A3, SLC35C1, SLC6A1, SLC6A3, SLC8A3, SOX2, SPARC, SRPX2, STK38, STX1B, STXBP1, TBC1D24, TBC1D9, TBCD, TGFB1, TIMP1, TNF, TRIM8, TRPC3,
TRPV1, VPS11, VWF, ZBED1, ZGLP1

Gene set: Febrile Convulsions
Link: https://www.disgenet.org/browser/0/1/0/C1858493
